# glycine-tRNA ligase activity

Organism: Pseudomonas aeruginosa PAO1
Source: Gene Ontology annotations
Aspect: molecular function
Evidence codes: IEA electronic annotation

Catalysis of the reaction: ATP + glycine + tRNA(Gly) = AMP + diphosphate + glycyl-tRNA(Gly).

Genes annotated directly (2):
- glyQ (glycine--tRNA ligase subunit alpha): enables, IEA
- glyS (glycine--tRNA ligase subunit beta): enables, IEA

Identifier: GO:0004820
Synonyms: glycyl-tRNA synthetase activity
Parent terms: is a aminoacyl-tRNA ligase activity
